# LPCAT4

Organism: Homo sapiens
Source: miEAA, NPInter mature

microRNAs (12):
hsa-miR-18a-3p, hsa-miR-18b-5p, hsa-miR-323a-3p, hsa-miR-324-3p, hsa-miR-328-3p, hsa-miR-330-3p, hsa-miR-371a-3p, hsa-miR-384, hsa-miR-4735-5p, hsa-miR-501-3p, hsa-miR-502-5p, hsa-miR-6835-3p
